# regulation of protein localization to chromatin

Organism: Candidozyma auris
Source: Gene Ontology annotations
Aspect: biological process
Evidence codes: IEA electronic annotation

Any process that modulates the frequency, rate or extent of protein localization to chromatin.

Genes annotated directly (1):
- B9J08_003937: acts upstream of or within, IEA

Identifier: GO:1905634
Synonyms: regulation of protein localisation to chromatin
Parent terms: is a regulation of protein localization
Regulates: regulates protein localization to chromatin
